# Decreased CSF homovanillic acid

Organism: Homo sapiens
Source: DisGeNET, all sources
Class: Finding

Score 0.1 to 0.3 (7):
- DDC (dopa decarboxylase)
- GCH1 (GTP cyclohydrolase 1)
- TH (tyrosine hydroxylase)
- SLC35A2 (solute carrier family 35 member A2)
- PNPO (pyridoxamine 5'-phosphate oxidase)
- NGLY1 (N-glycanase 1)
- FIGNL1 (fidgetin like 1)

UMLS: C4280803
